microRNA set: G3BP2
Species: Homo sapiens
Database: miEAA, miRTarBase mature

microRNAs (83):
- hsa-miR-26b-5p
- hsa-miR-181c-3p
- hsa-miR-302a-5p
- hsa-miR-4261
- hsa-miR-6870-3p
- hsa-miR-548x-5p
- hsa-miR-2053
- hsa-miR-3925-5p
- hsa-miR-92b-3p
- hsa-miR-298
- hsa-miR-3646
- hsa-miR-4684-3p
- hsa-miR-190a-3p
- hsa-miR-4279
- hsa-miR-204-5p
- hsa-miR-556-3p
- hsa-miR-486-5p
- hsa-miR-484
- hsa-miR-4277
- hsa-miR-361-5p
- hsa-miR-124-3p
- hsa-miR-181b-5p
- hsa-miR-1468-3p
- hsa-miR-19a-3p
- hsa-miR-1913
- hsa-miR-578
- hsa-miR-16-5p
- hsa-miR-324-3p
- hsa-miR-4698
- hsa-miR-6858-3p
- hsa-miR-4313
- hsa-miR-541-5p
- hsa-miR-23b-3p
- hsa-miR-92a-3p
- hsa-miR-548g-5p
- hsa-miR-3919
- hsa-miR-3944-5p
- hsa-miR-5088-3p
- hsa-miR-942-5p
- hsa-miR-181c-5p
- hsa-miR-211-5p
- hsa-miR-6729-3p
- hsa-miR-181d-5p
- hsa-miR-181a-5p
- hsa-miR-136-5p
- hsa-miR-922
- hsa-miR-888-5p
- hsa-miR-670-5p
- hsa-miR-2681-5p
- hsa-miR-200a-3p
- hsa-miR-19b-3p
- hsa-miR-4645-3p
- hsa-miR-581
- hsa-miR-4724-5p
- hsa-miR-6752-3p
- hsa-miR-107
- hsa-miR-103a-3p
- hsa-miR-3662
- hsa-miR-188-5p
- hsa-miR-106a-3p
- hsa-miR-32-5p
- hsa-miR-6734-3p
- hsa-miR-548f-5p
- hsa-miR-623
- hsa-miR-4326
- hsa-miR-548aw
- hsa-miR-584-3p
- hsa-miR-219a-2-3p
- hsa-miR-3688-3p
- hsa-miR-143-5p
- hsa-miR-34a-5p
- hsa-miR-4468
- hsa-miR-382-5p
- hsa-miR-5011-5p
- hsa-miR-339-5p
- hsa-miR-1-3p
- hsa-miR-1277-5p
- hsa-miR-8076
- hsa-miR-4699-5p
- hsa-miR-656-5p
- hsa-miR-6866-3p
- hsa-miR-3194-5p
- hsa-miR-548aj-5p
